microRNA: rno-miR-194-3p
Species: Rattus norvegicus
Database: miRDB v6.0
Method: targets predicted by MirTarget, scored from 50 to 100; a score above 80 is most likely real

Predicted targets, score 80 to 90 (25):
- C1h6orf118 (similar to human chromosome 6 open reading frame 118)
- Crot (carnitine O-octanoyltransferase)
- Dnaaf6 (dynein axonemal assembly factor 6)
- Entpd4 (ectonucleoside triphosphate diphosphohydrolase 4)
- Eri2 (ERI1 exoribonuclease family member 2)
- Fat1 (FAT atypical cadherin 1)
- Gimd1 (GIMAP family P-loop NTPase domain containing 1)
- Gpr150 (G protein-coupled receptor 150)
- Grin1 (glutamate ionotropic receptor NMDA type subunit 1)
- Htt (huntingtin)
- Kcnk10 (potassium two pore domain channel subfamily K member 10)
- Mxi1 (MAX interactor 1, dimerization protein)
- Nme2 (NME/NM23 nucleoside diphosphate kinase 2)
- Oscar (osteoclast associated Ig-like receptor)
- Plxnb3 (plexin B3)
- Ppp6r3 (protein phosphatase 6, regulatory subunit 3)
- Pptc7 (protein phosphatase targeting COQ7)
- Prkcb (protein kinase C, beta)
- Ptpn21 (protein tyrosine phosphatase, non-receptor type 21)
- Slc27a1 (solute carrier family 27 member 1)
- Sntn (sentan, cilia apical structure protein)
- Sox14 (SRY-box transcription factor 14)
- Syk (spleen associated tyrosine kinase)
- Zfp287 (zinc finger protein 287)
- Zfp709l1 (zinc finger protein 709-like 1)

Predicted targets, score 90 to 100 (10):
Acly Ctnnd1 Heyl Hipk1 Kcnj4 Kifap3 Lyg1 Rap1gds1 Szrd1 Vps13b
